GO term: translation release factor activity
Species: Nakaseomyces glabratus CBS 138
Database: Gene Ontology annotations
Description: Involved in catalyzing the release of a nascent polypeptide chain from a ribosome.
Identifier: GO:0003747
Parent terms: is a translation termination factor activity
Aspect: molecular function
Evidence codes: IEA electronic annotation

Genes annotated directly (2):
- CAGL0F05027g: enables, IEA
- CAGL0E02123g: enables, IEA
